ZNF610 human tf ARCHS4 coexpression
Homo sapiens, Enrichr library ARCHS4 TFs Coexp

Set type: genes whose expression correlates most with the named gene across public RNA-seq samples
Resource: http://amp.pharm.mssm.edu/archs4

Genes (299):
ABCB9, ABI2, ABRAXAS1, AC002429.5, AC005014.5, AC005176.2, AC012454.4, AC016712.1, AC110926.4, AC156455.2, ACBD7, ADAM29, ADD2, AL049794.1, AL353898.1, AL365202.1, AMD1P4, AMN1, ANKRD10, ANKRD36B, AP003068.18, AP005901.1, AP006285.1, AP006285.2, AP4S1,
AP5S1, ARL17B, ART4, ASB18, ATP6AP1L, BMPR1A, BTF3L4, C18orf32, C1orf167, C2orf81, C2orf92, C9orf85, CABP4, CADM1, CATSPERG, CBX5, CD200, CEACAM22P, CEP76, CERS5, CFAP74, CFAP97D1, CFL1P1, CHD9, CHRM5,
CHRNA7, CIMIP5, CMB9-22P13.1, CPLANE1, CPT1C, CRX, CTD-2521M24.4, CTD-2537I9.19, CXADR, CYP17A1, CYP3A43, DAAM1, DELEC1, DIO2, DLEU1, DMBT1L1, DMRT1, DNAJC24, DOCK8-AS1, DPYSL2, DYNAP, EFCAB5, EFCAB6, EIF1B, EIF3EP2,
ELAVL4, ETNK1, F2RL3, FAM110B, FAM153CP, FAM221A, FAM236A, FBXL20, FBXO36, FER1L5, FOXL2NB, GALR1, GGNBP1, GLIPR1L2, GPR151, GPR82, GRM6, GSTA4, GTF2IP7, GYG2P1, HCAR1, HERC4, HNRNPDL, IFT81, IGHVII-20-3,
INGX, INPP5B, INSL6, IP6K2, IZUMO2, JAKMIP2, KB-1980E6.2, KIF6, KLC3, KLF8, KLHL23, LDHAL6CP, LGSN, LHFPL5, LINC02210, LRRC49, LRRC74B, LRRTM4, LUC7L3, LYPD5, MAP2, MARCHF6, MAT2A, MDS2, MEAF6,
MINDY2, MISO1, MLLT11, MOGAT3, MORF4L1, MORN3, MPLKIP, MPPED2, MRPL42, MTND2P29, MTND4P30, MYO15A, NCMAP, NELFA, NIM1K, NKIRAS2, NOVA1, NPFFR1, NREP, NTRK1, NXNL2, OLA1P3, OLAH, OR7D2, OTUD6A,
PABPC1P11, PACRGL, PCDHA9, PCDHB1, PCDHB9, PCDHGA8, PDCD6IPP2, PDE11A, PDE4C, PJA1, PKD1L2, PKMP3, PLAAT5, PLIN5, PNISR, PODNL1, POLN, POU5F2, PPIP5K2, PPP5D1P, PRR19, PTBP2, PTPRZ1, RAD52, RFX3,
RGPD5, RIMKLB, RO60, RP1-76C18.1, RP11-1016B18.1, RP11-1074O12.1, RP11-111M22.2, RP11-15G8.1, RP11-203I2.2, RP11-217O12.1, RP11-286N22.8, RP11-2I17.1, RP11-307A17.2, RP11-33B1.1, RP11-365F18.3, RP11-423E7.1, RP11-460E7.8, RP11-566K19.12, RP11-583F2.1, RP11-586D19.1, RP11-722G7.1, RP11-749H20.3, RP11-74M13.4, RP11-820K3.3, RP5-1000K24.2,
RP5-1198O20.5, RRN3P1, RSPRY1, SAMTOR, SANBR, SBNO1, SDCBPP3, SDR42E1, SERF1A, SIGLEC8, SLC14A2, SLC1A6, SLC30A2, SOX11, SOX4, SPATA17, SPATA6L, SSBP2, STMN1, SUGT1, TCTN2, TIA1, TLCD2, TLL2, TMEM105,
TMEM116, TMEM170A, TMEM213, TMEM68, TMPRSS11BNL, TPTE2P2, TRIM73, TSPAN10, TUBA1A, TUT4, UBE2Q2P2, UQCRHL, VENTXP4, VNN3P, WDR17, WNT9B, WSB1, XKR9, YWHAQP5, ZBTB3, ZBTB8B, ZC3H12D, ZDHHC15, ZFP82, ZMYM6,
ZNF250, ZNF254, ZNF285, ZNF286B, ZNF292, ZNF333, ZNF345, ZNF382, ZNF397, ZNF418, ZNF426, ZNF431, ZNF454, ZNF470, ZNF486, ZNF506, ZNF519, ZNF527, ZNF544, ZNF548, ZNF559, ZNF577, ZNF583, ZNF599, ZNF605,
ZNF606, ZNF627, ZNF660, ZNF665, ZNF675, ZNF677, ZNF681, ZNF684, ZNF708, ZNF713, ZNF714, ZNF716, ZNF718, ZNF737, ZNF766, ZNF773, ZNF774, ZNF782, ZNF791, ZNF793, ZNF835, ZNF843, ZNF891, ZNF99
